negative regulation of SCF-dependent proteasomal ubiquitin-dependent catabolic process
Bos taurus, Gene Ontology annotations

Any process that stops or decreases the rate, frequency or extent of SCF-dependent proteasomal ubiquitin-dependent protein catabolic process, the chemical reactions and pathways resulting in the breakdown of a protein or peptide by hydrolysis of its peptide bonds, initiated by the covalent attachment of ubiquitin, with ubiquitin-protein ligation catalyzed by an SCF (Skp1/Cul1/F-box protein) complex, and mediated by the proteasome.

Identifier: GO:0062026
Parent terms: is a negative regulation of proteasomal ubiquitin-dependent protein catabolic process; is a regulation of SCF-dependent proteasomal ubiquitin-dependent protein catabolic process
Regulates: negatively regulates SCF-dependent proteasomal ubiquitin-dependent protein catabolic process
Aspect: biological process
Evidence codes: IBA biological aspect of ancestor; IEA electronic annotation

Genes annotated directly (2):
- KAT2A (lysine acetyltransferase 2A): involved in, IEA
- STYX (serine/threonine/tyrosine interacting protein): involved in, IBA; IEA
